Organism: Mus musculus
Source: Enrichr library Allen Brain Atlas
Set type: genes expressed above or below the brain average in a brain structure
Resource: http://www.brain-map.org/

Up-regulated or higher (301):
Cbfa2t3, Dhx33, Exoc6b, Zdhhc23, Ntf3, Gabra2, Bpifa2, Sema3e, Hpn, Olfml2b, Fbxl13, Pold2, Mylk3, Casc3, Alpk1, ZNF658, Slc35f5, Kif16b, Pdia3, Ksr1, Phldb2, Laptm4a, Gpt2, Rnf146, Cnot2,
Pygm, Htr6, Stim2, Cpt1c, Arfip1, Rnf114, Gabra5, Rims4, Tcf4, Pkp2, Porcn, Cldn2, Itga8, Cidea, Cenpp, Ifngr2, Arpc5, Mmp14, Itga7, Arl5b, Chrd, C6ORF165, Antxrl, Msx1, Igfbp4,
Slc44a5, Zhx3, Cdkn3, Ddx3y, Ubxn4, Dyrk2, Cdc25b, Mob3a, Cacna2d4, Pou4f1, Folr1, Nrp1, Crisp1, Spag6, Tcn2, Thsd4, Ell3, Lpl, Pde1c, Syce2, Cryl1, Hoxc9, Ap1s3, Pfn1, Gpr12,
Cecr2, Foxg1, Unc93a, Pcdh20, Fzd4, Slc39a2, Dock4, Epha7, Anxa11, Arhgef16, Npy2r, Nmt1, Wdr72, Dock7, Cnih2, Chrna10, Hs6st3, Slc15a4, Zeb2, Ncor1, Sostdc1, Ccna1, Kcnj6, Ngf, Or51f2,
Sh3rf1, Btn2a2, Stc2, Acap2, Sipa1l3, Arg2, Crim1, Cadm2, Rab8b, Golga2, Sema6c, Ccbe1, Pip5k1b, Bfsp2, Ddx60, Dok2, Mtmr1, Pigh, KIF4A, Cstf2t, Rpusd3, Atp6v0a2, Orai2, Leo1, Tinag,
Acacb, Shisa6, Adcy6, Fzd10, Arf3, Mmp28, KIAA2022, Grin2a, Nagpa, Lct, Ss18, Ube2t, Twist2, Ctrl, Zfp354b, Fyn, Il16, Gc, Nr4a3, Gse1, Slc25a29, LOC100129924, Tbpl2, Ooep, Tcp11x2,
Znrf4, Ociad2, Sstr4, Fyb2, Cotl1, Arl15, Gpr161, Btbd9, Dstn, Mrpl41, Dscaml1, Mrps24, Cpne4, Ube2g2, KIAA0247, Gask1b, Actr3, Neurod6, Kl, Tomm34, Arhgap12, Aqp1, Dlgap1, Plcb2, Nlrp12,
Iqgap2, Zdhhc7, S100a1, Gtf3c2, Avpr1a, Tut7, Clec7a, Lats2, Pbxip1, Hunk, Dcst1, Arhgef26, Cfap100, Sh3bp5, Cacna1s, Mas1, Ankrd29, Nxph2, Cdh11, Slc4a7, Pygo1, Tmprss11a, Il1r1, Tle1, Sema3b,
Zfp182, Thbs4, Ryr3, Fgf5, Akap7, Mrtfa, Pcdhb6, Prss27, Eml3, Wdr54, Mmgt1, Slc14a2, Pde4b, Kctd12, Gpat3, Zfp277, Epha4, Zpbp, Tiparp, Rab5c, Tmem33, Plxna1, Zbtb20, Galnt17, Parp4,
Mindy3, Clic4, Calhm5, Rchy1, Acsl1, Vit, Abcc9, Gng12, Efs, Arhgap39, Thpo, Trpm6, Tgfb2, Prss41, Tmprss3, Fibcd1, Tmem131l, Matn2, Neurl2, Prkca, Spink8, Fgf13, Anxa9, Wfdc8, Slc36a2,
Ern2, Trpm3, St6galnac2, Slc25a13, Mycbpap, Arhgef25, Sfmbt1, Cttn, Prlr, Gpa33, Clock, Errfi1, Pdlim5, Zfc3h1, Cdh5, Lpar5, Slc9a2, Commd1, Slc24a5, Rpl7l1, Lmo1, Itgb2, Ncoa1, Raver2, Ust,
Bms1, Pole4, Rgs14, C2ORF40, Cib1, Chst2, Kif15, Spn, Nr3c2, Sema5b, Pde11a, Dennd2b, SERPINA3, Nfkbil1, Phf20, Usp25, Col8a2, Gnptab, Ctsc, Gsto1, Rnf182, Cysltr2, Kcng2, Rnft2, Ptger3,
Ndst1

Down-regulated or lower (300):
Abcc12, Acap1, Acly, Acsbg1, Actr5, Adcy7, Adcyap1, Alms1, Als2cl, Amotl1, Amy2b, Ank1, Apc2, Hap1, Areg, Arhgap36, Arhgef15, Arhgef40, Arl10, Atp13a4, B3gnt5, Baiap3, Batf3, Bdkrb1, Bend6,
Bhmt2, Brs3, C1qtnf6, C7ORF34, C7ORF62, Cacna2d2, Calb2, Camk2d, Camsap3, Cartpt, Caskin2, Catsper2, Ccno, Cd302, Cdh23, Cdk2ap1, Cfb, Cfh, Chrm2, Cideb, Cited1, Clcn5, Clec12a, Col15a1, Col16a1,
Coro2a, Cox16, Crisp2, Crlf2, Ctnna3, Cyp1b1, Cyp39a1, Dapl1, Dctd, Ddhd1, Dennd2c, Depdc7, Dhrs3, Dlk1, Dnajb4, Dnlz, Dnmt3b, Dpys, Dpysl5, E2f3, Eaf1, Ebf4, Ece2, Ecel1, Ehd2,
Elmo1, Emilin3, Entpd2, Epha8, Etfrf1, Evl, Fabp12, FAM127A, Fam20c, Fbxo3, Fbxw10, Fgf14, Fgfr3, Fign, G6pdx, Gabrg1, Gabrq, Gal, Galr1, Gem, Ghr, Ghrl, Gimap8, Glra1, Glra3,
Gpaa1, Gpld1, Gpr101, Gpr153, Gpr6, Gpr87, Gpsm1, Gpx3, Grb10, Gria4, Grid2, Grin3a, Grin3b, Gtf2ird1, Hhat, Hlx, Hoxb6, Hpcal1, Hs6st2, Hsf4, Hus1, Igsf10, Il17rb, Isl1, Isoc1,
Isyna1, Itga10, Itga2, Itgb3bp, Itih3, Itih5, Jam2, Kat2b, Kcne5, Kcnh2, Kcnh8, Kdelr2, Kera, Kif5a, Klhl1, Klhl25, Klk4, Kremen2, Krt26, Lgals4, LGALS9B, Lhfpl3, Lhx1, Lhx5, Lpin1,
Lrig1, Lrp2bp, Lrrc27, Lsm5, Lsp1, Maged2, Map2k3, Mapk3, Mastl, Matn3, Mecp2, Mest, Mpzl2, Mrap2, Mrm3, Mrpl19, Myh7, Myom1, N4bp2, Nat1, Nat8, Ncam1, Nherf2, Nmur1, Myc,
Nova1, Npffr2, Nr1h3, Nrg2, Ntng1, Nts, P2ry2, Pbx3, Pcdh11x, Pcsk1n, Pctp, Pdgfrl, Pgm1, Pip5kl1, Pkib, Pkp1, Pla1a, Plb1, Plcd4, Plcxd2, Pld1, Plxdc2, Podxl2, Ppcs, Ppp1r14b,
Prmt1, Prokr2, Prune2, Ptchd1, Pth1r, Pym1, Rassf1, Rcan2, Rec8, Resp18, Ret, Rftn1, Rgs17, Rims3, Rassf4, Rinl, Rit2, Rnd1, Rxfp4, S1pr2, S1pr4, Sacm1l, Samd4, Samhd1, Scamp3,
Scrib, Sdsl, Sec61g, Selp, Sema4g, Septin10, Sesn3, Spp1, Sh2b2, Sh2d1b1, Shh, Shisal2b, Slc12a3, Slc20a1, Slc22a5, Slc25a47, Slc6a11, Slc8a3, Snx20, Snx22, Sod1, Sorcs1, Sox17, Spata16, Spata20,
Spata9, Spryd4, Stat5b, Stk31, Surf2, Sv2c, Syt4, Tacr3, Tbc1d4, Tcerg1l, Tex101, Tex22, Tfpi, Tgfb1, Tgif2lx1, Timm22, Tmem120b, Tmem145, Tmem35a, Tnfrsf14, Tnfrsf8, Tnni3k, Tnrc6a, Trim66, Tstd1,
Ttc39a, Ttf2, Tyms, Ubd, Ubr4, UGT1A4, Unc45b, Usp50, Vamp1, Vasp, Vat1l, Vav1, Vegfb, Vill, Vwa5b2, Wdr6, Yif1a, Zcchc12, Zdhhc19, Zfand2a, Zfhx3, Zfp14, Zfp217, Zfp608, Zmpste24

Gene list: Field CA2, pyramidal layer
